Organism: Homo sapiens
Source: Gene Ontology annotations
Aspect: biological process
Evidence codes: IDA direct assay; IEA electronic annotation; IEP expression pattern

Genes annotated directly (6):
- SRF (serum response factor): acts upstream of or within, IDA PMID:17576768
- CNOT3 (CCR4-NOT transcription complex subunit 3): involved in, IEA
- CNOT1 (CCR4-NOT transcription complex subunit 1): involved in, IEA
- HAND1 (heart and neural crest derivatives expressed 1): involved in, IEP PMID:11802795
- CNOT2 (CCR4-NOT transcription complex subunit 2): involved in, IEA
- HOPX (HOP homeobox): acts upstream of or within, IDA PMID:17576768

GO term: trophectodermal cell differentiation
The process in which a relatively unspecialized cell acquires the specialized features of a trophectoderm cell.
Identifier: GO:0001829
Synonyms: trophectoderm cell differentiation
Parent terms: is a cell differentiation; part of blastocyst formation
